EHMT1 (Homo sapiens): relations recorded in curated interaction databases

EHMT1 interacts with ABHD10 (BioGRID) [PMID 33961781]; APEX1 (BioGRID) [PMID 34079125]; ARL4D (BioGRID) [PMID 35844135]; ATXN1 (IntAct/BioGRID) [PMID 23275563]; B2M (IntAct) [PMID 28169297]; BCL6 (IntAct/BioGRID) [PMID 16147992]; BIRC3 (BioGRID) [PMID 30948266]; BMI1 (BioGRID) [PMID 24457600]; BRD2 (BioGRID) [PMID 31753913]; BRD3 (BioGRID) [PMID 31753913]; BRD4 (BioGRID) [PMID 32416067]; C9orf78 (BioGRID) [PMID 35241646]; CBX1 (IntAct/BioGRID) [PMID 24981860, 26496610, 27705803, 35271311]; CBX3 (IntAct/BioGRID/HPRD) [PMID 12004135, 27705803, 33961781, 34079125]; CBX5 (IntAct/BioGRID) [PMID 20562864, 24981860]; CDC5L (IntAct) [PMID 20467437]; CDK7 (IntAct/BioGRID) [PMID 29568061]; CDK8 (IntAct/BioGRID) [PMID 29568061]; CDY2A (BioGRID) [PMID 33961781]; CDY2B (BioGRID) [PMID 33961781]; CENPA (BioGRID) [PMID 34079125]; CHAF1A (BioGRID) [PMID 24981860]; CHAF1B (BioGRID) [PMID 24981860]; CHAMP1 (BioGRID) [PMID 24981860]; CHD4 (BioGRID) [PMID 32744500].
EHMT1 interacts with CIC (BioGRID) [PMID 29844126]; COIL (BioGRID) [PMID 34079125]; COPRS (BioGRID) [PMID 33961781]; COPS5 (BioGRID) [PMID 35831314]; CSNK2A1 (BioGRID) [PMID 35271311]; CSNK2A2 (BioGRID) [PMID 35271311]; CSNK2B (BioGRID) [PMID 35271311]; CTBP1 (IntAct/BioGRID/HPRD) [PMID 12700765, 16702210, 26186194, 28514442, 31041561, 33961781]; CTBP2 (BioGRID/HPRD) [PMID 16702210]; CUL3 (BioGRID) [PMID 35563538]; DNAJC9 (BioGRID) [PMID 33957083]; DNMT1 (BioGRID) [PMID 34588438]; DNMT3A (BioGRID) [PMID 22086334]; DNMT3L (IntAct) [PMID 21481189]; DSN1 (BioGRID) [PMID 24981860]; E2F6 (HPRD) [PMID 12004135]; EED (BioGRID) [PMID 22659877, 24457600]; EHMT2 (IntAct/DIP/BioGRID/HPRD) [PMID 16702210, 21258344, 21430779, 24981860, 26028330, 27339988 and 4 more]; ELF2 (IntAct/BioGRID) [PMID 35140242]; ELF5 (IntAct/BioGRID) [PMID 35140242]; ELK3 (IntAct/BioGRID) [PMID 35140242]; ESR1 (IntAct/BioGRID) [PMID 31527615]; ETV3 (IntAct/BioGRID) [PMID 35140242]; EZH2 (BioGRID) [PMID 22659877, 27634302]; FEV (IntAct/BioGRID) [PMID 35140242].
EHMT1 interacts with GAGE2D (BioGRID) [PMID 33961781]; GAGE8 (BioGRID) [PMID 33961781]; GATA2 (IntAct/BioGRID) [PMID 35140242]; GMNN (IntAct/BioGRID) [PMID 26496610]; H2AC11 (BioGRID) [PMID 33961781]; H2AC13 (BioGRID) [PMID 33961781]; H2AC15 (BioGRID) [PMID 33961781]; H2AC16 (BioGRID) [PMID 33961781]; H2AC17 (BioGRID) [PMID 33961781]; H2AZ1 (BioGRID) [PMID 33961781, 35271311]; H2BC1 (BioGRID) [PMID 26186194, 33961781]; H2BC10 (BioGRID) [PMID 34079125]; H2BC21 (BioGRID) [PMID 35271311]; H2BC4 (BioGRID) [PMID 34079125]; H2BC6 (BioGRID) [PMID 34079125]; H2BC7 (BioGRID) [PMID 34079125]; H2BC8 (BioGRID) [PMID 34079125]; H3-3A (BioGRID) [PMID 17403666, 33961781, 36089195]; H3-3B (BioGRID) [PMID 17403666, 33961781, 36089195]; H3-4 (BioGRID) [PMID 12700765]; H3C1 (IntAct/BioGRID) [PMID 20084102, 20118233, 29568061, 30102379, 33961781, 34079125 and 1 more]; H3C10 (IntAct/BioGRID) [PMID 20084102, 20118233, 29568061, 30102379, 33961781, 34079125 and 1 more]; H3C11 (IntAct/BioGRID) [PMID 20084102, 20118233, 29568061, 30102379, 33961781, 34079125 and 1 more]; H3C12 (IntAct/BioGRID) [PMID 20084102, 20118233, 29568061, 30102379, 33961781, 34079125 and 1 more]; H3C2 (IntAct/BioGRID) [PMID 20084102, 20118233, 29568061, 30102379, 33961781, 34079125 and 1 more].
EHMT1 interacts with H3C3 (IntAct/BioGRID) [PMID 20084102, 20118233, 29568061, 30102379, 33961781, 34079125 and 1 more]; H3C4 (IntAct/BioGRID) [PMID 20084102, 20118233, 29568061, 30102379, 33961781, 34079125 and 1 more]; H3C6 (IntAct/BioGRID) [PMID 20084102, 20118233, 29568061, 30102379, 33961781, 34079125 and 1 more]; H3C7 (IntAct/BioGRID) [PMID 20084102, 20118233, 29568061, 30102379, 33961781, 34079125 and 1 more]; H3C8 (IntAct/BioGRID) [PMID 20084102, 20118233, 29568061, 30102379, 33961781, 34079125 and 1 more]; H4C1 (BioGRID) [PMID 30804502, 33961781]; H4C11 (BioGRID) [PMID 30804502, 33961781]; H4C12 (BioGRID) [PMID 30804502, 33961781]; H4C13 (BioGRID) [PMID 30804502, 33961781]; H4C14 (BioGRID) [PMID 30804502, 33961781]; H4C15 (BioGRID) [PMID 30804502, 33961781]; H4C16 (BioGRID) [PMID 30804502, 33961781]; H4C2 (BioGRID) [PMID 30804502, 33961781]; H4C3 (BioGRID) [PMID 30804502, 33961781]; H4C4 (BioGRID) [PMID 30804502, 33961781]; H4C5 (BioGRID) [PMID 30804502, 33961781]; H4C6 (BioGRID) [PMID 30804502, 33961781]; H4C8 (BioGRID) [PMID 30804502, 33961781]; H4C9 (BioGRID) [PMID 30804502, 33961781]; HASPIN (IntAct/BioGRID) [PMID 26496610]; HDAC1 (IntAct/BioGRID) [PMID 26496610, 28514442, 33961781, 35271311, 35831314]; HDAC2 (IntAct/BioGRID) [PMID 21258344, 35271311, 35831314]; HEATR3 (BioGRID) [PMID 35271311]; HEATR5B (BioGRID) [PMID 35831314]; HIF1AN (IntAct/BioGRID) [PMID 26972000].
EHMT1 interacts with HNF4A (BIND/IntAct/BioGRID) [PMID 14988562, 35140242]; HNRNPL (BioGRID) [PMID 28611215]; HTT (IntAct) [PMID 17500595]; IRF8 (IntAct/BioGRID) [PMID 35140242]; JARID2 (BioGRID) [PMID 19010785]; KDM1A (BioGRID) [PMID 35831314]; KLF12 (IntAct/BioGRID) [PMID 35140242]; KLF15 (IntAct/BioGRID) [PMID 35140242]; KLF16 (IntAct/BioGRID) [PMID 35140242]; KLF3 (IntAct/BioGRID) [PMID 35140242]; KLF8 (IntAct/BioGRID) [PMID 35140242]; L3MBTL1 (IntAct/BioGRID) [PMID 28514442, 33961781]; LHX1 (IntAct/BioGRID) [PMID 35140242]; LHX2 (IntAct/BioGRID) [PMID 35140242]; LHX3 (IntAct/BioGRID) [PMID 35140242]; LHX4 (IntAct/BioGRID) [PMID 35140242]; LIG1 (BioGRID) [PMID 28803780]; LRWD1 (BioGRID) [PMID 31160578]; LZTR1 (IntAct/BioGRID) [PMID 20211142]; MAD2L1 (BioGRID) [PMID 33961781]; MAD2L2 (IntAct) [PMID 29789392]; MAP1LC3B (BioGRID) [PMID 33545068]; MAX (BioGRID/HPRD) [PMID 12004135, 35831314]; MCM6 (BioGRID) [PMID 35831314]; MDM2 (BioGRID) [PMID 20588255].
EHMT1 interacts with MECP2 (IntAct) [PMID 30102379]; MEN1 (BioGRID) [PMID 35850772]; MIER2 (IntAct/BioGRID) [PMID 26186194, 28514442, 33961781]; MIS12 (BioGRID) [PMID 24981860]; MPHOSPH8 (IntAct/BioGRID) [PMID 20871592, 22086334, 26496610]; MYB (IntAct/BioGRID) [PMID 35140242]; MYOD1 (IntAct/BioGRID) [PMID 35140242]; NFIA (IntAct/BioGRID) [PMID 35140242]; NFIB (IntAct/BioGRID) [PMID 35140242]; NFIC (IntAct/BioGRID) [PMID 35140242]; NFIX (IntAct/BioGRID) [PMID 35140242]; NFKBIA (IntAct) [PMID 21131967]; NHLH1 (IntAct/BioGRID) [PMID 35140242]; NKX3-1 (IntAct/DIP) [PMID 27339988]; NR3C1 (BioGRID) [PMID 31182584]; NSL1 (BioGRID) [PMID 24981860]; NUDCD2 (BioGRID) [PMID 32665550]; NUMA1 (BioGRID) [PMID 35271311]; NUP43 (BioGRID) [PMID 37689310]; PARP1 (BioGRID) [PMID 34079125]; PAX6 (IntAct/BioGRID) [PMID 35140242]; PCBD1 (IntAct/BioGRID) [PMID 20211142]; PLD6 (BioGRID) [PMID 28803780]; PMF1 (BioGRID) [PMID 24981860]; POGZ (BioGRID) [PMID 24981860].
EHMT1 interacts with POLR1E (BioGRID) [PMID 34079125]; POLR1G (BioGRID) [PMID 34079125]; PPP4R3A (BioGRID) [PMID 26344197]; PRDM6 (BioGRID) [PMID 16537907]; PRDX5 (BioGRID) [PMID 35831314]; PRH1 (BioGRID) [PMID 24981860]; PRH2 (BioGRID) [PMID 24981860]; RARRES1 (BioGRID) [PMID 33961781]; RCOR1 (BioGRID) [PMID 35831314]; RCOR3 (BioGRID) [PMID 35831314]; RELA (IntAct/BioGRID) [PMID 21131967]; RGS12 (BioGRID) [PMID 33961781]; RING1 (BioGRID/HPRD) [PMID 12004135, 35831314]; RPS19 (BioGRID) [PMID 35831314]; SETDB1 (IntAct/DIP) [PMID 21430779]; SGO1 (BioGRID) [PMID 24981860]; SIRT6 (IntAct/BioGRID) [PMID 28514442]; SMARCAD1 (BioGRID) [PMID 21549307]; SOX15 (IntAct/BioGRID) [PMID 35140242]; SOX2 (IntAct/BioGRID) [PMID 35140242]; SP7 (IntAct/BioGRID) [PMID 35140242]; SPOP (BioGRID) [PMID 34588438]; SRSF2 (BioGRID) [PMID 35831314]; STAU1 (BioGRID) [PMID 36232890]; SUMO2 (BioGRID) [PMID 32786267].
EHMT1 interacts with SUV39H1 (IntAct/DIP/BioGRID) [PMID 21430779, 33961781]; SUV39H2 (IntAct/BioGRID) [PMID 26186194, 28514442, 33961781]; TEAD1 (IntAct/BioGRID) [PMID 35140242]; TFAP4 (BioGRID) [PMID 19505873]; TFDP1 (HPRD) [PMID 12004135]; TIPARP (BioGRID) [PMID 35439318]; TLX1 (IntAct/BioGRID) [PMID 35140242]; TLX2 (IntAct/BioGRID) [PMID 35140242]; TLX3 (IntAct/BioGRID) [PMID 35140242]; TNIP2 (BioGRID) [PMID 27609421]; TOP3B (BioGRID) [PMID 35748872]; TP53 (BioGRID) [PMID 20118233, 20588255]; TRIM15 (IntAct/BioGRID) [PMID 20211142]; TRIM28 (BioGRID) [PMID 29955894]; USP7 (BioGRID) [PMID 32453339]; VIRMA (BioGRID) [PMID 29507755]; VSX1 (IntAct/BioGRID) [PMID 35140242]; WIZ (IntAct/BioGRID/HPRD) [PMID 16702210, 24981860, 26344197, 26496610]; XAGE2 (IntAct/BioGRID) [PMID 28514442, 33961781]; XAGE3 (IntAct/BioGRID) [PMID 28514442, 33961781]; YY1 (IntAct/BioGRID) [PMID 35140242]; ZBTB2 (BioGRID) [PMID 33301849]; ZBTB46 (IntAct/BioGRID) [PMID 26186194, 28514442, 33961781]; ZMYM2 (BioGRID) [PMID 32891193]; ZNF217 (BioGRID) [PMID 35831314].
EHMT1 interacts with ZNF330 (BioGRID) [PMID 34079125]; ZNF462 (IntAct/BioGRID) [PMID 27705803, 28514442, 33961781]; ZNF644 (IntAct/BioGRID) [PMID 24981860, 26496610].
EHMT1 is in a complex with CBX3 (CORUM) [PMID 28615290]; CBX4 (CORUM) [PMID 12700765]; CDYL (CORUM) [PMID 12700765]; CTBP1 (CORUM) [PMID 12700765]; CTBP2 (CORUM) [PMID 12700765]; E2F6 (CORUM) [PMID 12004135]; EHMT2 (CORUM) [PMID 12004135, 12700765]; GJB3 (CORUM) [PMID 12004135]; HDAC1 (CORUM) [PMID 12700765]; HDAC2 (CORUM) [PMID 12700765]; KDM1A (CORUM) [PMID 12700765]; L3MBTL2 (CORUM) [PMID 12004135]; LCOR (CORUM) [PMID 12700765]; MAX (CORUM) [PMID 12004135]; MGA (CORUM) [PMID 12004135]; NR3C1 (CORUM) [PMID 28615290]; PCGF6 (CORUM) [PMID 12004135]; RCOR1 (CORUM) [PMID 12700765]; RCOR3 (CORUM) [PMID 12700765]; RING1 (CORUM) [PMID 12004135]; RNF2 (CORUM) [PMID 12004135]; RREB1 (CORUM) [PMID 12700765]; TFDP1 (CORUM) [PMID 12004135]; YAF2 (CORUM) [PMID 12004135]; ZEB1 (CORUM) [PMID 12700765].
EHMT1 is in a complex with ZEB2 (CORUM) [PMID 12700765]; ZNF217 (CORUM) [PMID 12700765]; ZNF516 (CORUM) [PMID 12700765].